Organism: Homo sapiens
Source: Enrichr library Jensen TISSUES
Set type: genes or proteins expressed in a tissue or cell type
Resource: http://tissues.jensenlab.org/

Genes (13):
- CD300E (CD300e molecule)
- CD300LF (CD300 molecule like family member f)
- FCER1A (Fc epsilon receptor Ia)
- FCER1G (Fc epsilon receptor Ig)
- GNA11 (G protein subunit alpha 11)
- GNA15 (G protein subunit alpha 15)
- LAT (linker for activation of T cells)
- LAT2 (linker for activation of T cells family member 2)
- OGA (O-GlcNAcase)
- PLCG1 (phospholipase C gamma 1)
- SYK (spleen associated tyrosine kinase)
- SYT2 (synaptotagmin 2)
- SYT3 (synaptotagmin 3)

Gene set: Basophilic_leukemia_cell
